# Melanosis Coli

Organism: Homo sapiens
Source: Harmonizome dataset DisGeNET Gene-Disease Associations
Set type: disease
Association: gene-disease associations curated from genetic association studies
Measurement: genetic association by data aggregation from genome-wide association and other genetic association studies

Genes (22):
ALDH2, APEX1, AQP8, BRAF, CSF2, CYP3A4, EDN1, GNG5, HGF, IKBKG, LAMC2, MAPK8, MET, NRAS, OGG1, OSMR, PDCD1, PSMC6, RET, UGT2B11, UGT2B15, XRCC1

Link: https://www.disgenet.org/browser/0/1/0/C0221391
